Organism: Candida dubliniensis CD36
Source: Gene Ontology annotations
Aspect: biological process
Evidence codes: IEA electronic annotation

Genes annotated directly (2):
- CD36_73140 (Arf family guanine nucleotide exchange factor): acts upstream of or within, IEA
- KIN2 (serine/threonine protein kinase): acts upstream of or within, IEA

GO term: cell growth mode switching, monopolar to bipolar
The process in which a cell switches from monopolar cell growth to bipolar cell growth.
Identifier: GO:0051523
Parent terms: is a establishment of bipolar cell polarity; is a regulation of direction of cell growth
